GO term: D-aspartate oxidase activity
Species: Dictyostelium discoideum
Database: Gene Ontology annotations
Description: Catalysis of the reaction: D-aspartate + H2O + O2 = H2O2 + NH4+ + oxaloacetate.
Identifier: GO:0008445
Parent terms: is a D-amino-acid oxidase activity
Aspect: molecular function
Evidence codes: ISS sequence or structural similarity

Genes annotated directly (2):
- ddo-1 (D-amino-acid:oxygen oxidoreductase): enables, ISS
- ddo-2 (D-amino-acid:oxygen oxidoreductase): enables, ISS
